Set: CLK4
Species: Homo sapiens
Database: Harmonizome dataset Pathway Commons Protein-Protein Interactions
Description: CDC-like kinase 4. The protein encoded by this gene belongs to the CDC2-like protein kinase (CLK) family. This protein kinase can interact with and phosphorylate the serine- and arginine-rich (SR) proteins, which are known to play an important role in the formation of spliceosomes, and thus may be involved in the regulation of alternative splicing. Studies in the Israeli sand rat Psammomys obesus suggested that the ubiquitin-like 5 (UBL5/BEACON), a highly conserved ubiquitin-like protein, may interact with and regulate the activity of this kinase. Multiple alternatively spliced transcript variants have been observed, but the full-length natures of which have not yet been determined. [provided by RefSeq, Jul 2008] (NCBI Entrez Gene Database, 57396)
Link: http://www.ncbi.nlm.nih.gov/gene/57396
Set type: interacting protein
Association: protein-protein associations from low-throughput or high-throughput protein-protein interaction data
Measurement: association by data aggregation

Genes (10):
ABL1 AHCYL2 CLASRP HSPB2 RASA4 RNF181 SRPK1 SRRM2 SUB1 UBL5
